ZNF823 (Homo sapiens): relations recorded in curated interaction databases

ZNF823 interacts with CDK6 (IntAct) [PMID 22094256]; DDX6 (BioGRID) [PMID 35271311]; NOTCH2 (BioGRID) [PMID 33961781]; NR3C1 (BioGRID) [PMID 31182584]; PAK1 (IntAct/BioGRID) [PMID 20936779]; TRIM28 (BioGRID) [PMID 33961781].